# ddit3

Organism: Homo sapiens
Source: Harmonizome dataset GeneRIF Biological Term Annotations
Set type: biological term
Association: gene-biological term associations from literature-supported statements describing functions of genes
Measurement: association by literature curation

DNA-damage-inducible transcript 3. This gene encodes a member of the CCAAT/enhancer-binding protein (C/EBP) family of transcription factors. The protein functions as a dominant-negative inhibitor by forming heterodimers with other C/EBP members, such as C/EBP and LAP (liver activator protein), and preventing their DNA binding activity. The protein is implicated in adipogenesis and erythropoiesis, is activated by endoplasmic reticulum stress, and promotes apoptosis. Fusion of this gene and FUS on chromosome 16 or EWSR1 on chromosome 22 induced by translocation generates chimeric proteins in myxoid liposarcomas or Ewing sarcoma. Multiple alternatively spliced transcript variants encoding two isoforms with different length have been identified. [provided by RefSeq, Aug 2010] (NCBI Entrez Gene Database, 1649)

Genes (8):
NIBAN1, STT3A, CDK2, DDIT3, IL6, FUS, NFYA, ARG2
